Organism: Homo sapiens
Source: Harmonizome dataset COMPARTMENTS Text-mining Protein Localization Evidence Scores
Set type: cellular component
Association: protein-cellular component associations from automated text-mining of biomedical literature
Measurement: association by text-mining

Genes (89):
SEPTIN5, SEPTIN7, NIM1K, DUSP12, SUMO1, DUSP8, TRIM9, CC2D1B, CDC14A, NSMCE2, GPS1, RAB40AL, DCTN1, PSTPIP1, CDC42, CDC42EP5, WIPF1, PLB1, ACKR5, MARK1, PHACTR1, EXOSC2, DNAH12, DNAH14, CC2D1A,
VAC14, DNAH5, VPS8, PPP3CA, DYNC1H1, PPP1R7, DNAH9, DIS3, HLA-DMA, UBA2, SNW1, FBXW7, ANLN, ACIN1, SHD, RAP2B, FMN1, SAR1A, ARF3, RAB1B, H3-5, AMPH, SEPTIN11, GRIK4, PIAS3,
RAC2, RER1, PIKFYVE, NUF2, SEPTIN6, CHFR, PLEK, WAS, EXOC2, ATR, MBL2, STK38, RAD17, PFN4, ALPI, CALM2, CALM3, CALM1, UBE2D2, ARF1, PFN2, SH3GL2, CHMP4A, KLHL2, DNAJC6,
APH1A, PFN1, PLD2, PLK1, CNOT2, MYO5A, CKAP5, HNRNPU, SEC13, ZMPSTE24, EXO1, SUMO3, PTPA, SUMO2

Gene set: cellular bud neck
The constriction between the mother cell and daughter cell (bud) in an organism that reproduces by budding. (Gene Ontology, GO_0005935)
